Pathway: N-acetylglucosamine degradation I
Species: Homo sapiens
Database: Biocyc, Enrichment Map gene sets
Identifier: GLUAMCAT-PWY

Genes (3):
- AMDHD2 (amidohydrolase domain containing 2)
- GNPDA1 (glucosamine-6-phosphate deaminase 1)
- GNPDA2 (glucosamine-6-phosphate deaminase 2)
